Organism: Homo sapiens
Source: Rat Genome Database disease ontology annotations
Evidence codes: EXP inferred from experiment

Genes annotated directly (2):
- TRIM37 (tripartite motif containing 37): EXP from CTD PMID:14757854
- FOS (Fos proto-oncogene, AP-1 transcription factor subunit): EXP from CTD PMID:7739708

Further genes annotated to more specific terms (5):
BCKDK GNAS RIT1 SH3BP2 IGFBP3

Disease: Fibrous Dysplasia of Bone
A disease of bone marked by thinning of the cortex by fibrous tissue containing bony spicules, producing pain, disability, and gradually increasing deformity. Only one bone may be involved (FIBROUS DYSPLASIA, MONOSTOTIC) or several (FIBROUS DYSPLASIA, POLYOSTOTIC).
Identifier: DOID:9008267
Synonyms: Bone Fibrous Dysplasia; Bone Fibrous Dysplasias; Osteitis Fibrosa Disseminata
Parent terms: is a osteochondrodysplasia
Child terms with annotated genes: cherubism (2); McCune Albright syndrome (2); Monostotic Fibrous Dysplasia (1)
